Transcription factor: TAF15 (TATA-box binding protein associated factor 15)
Species: Homo sapiens
Database: TransmiR v3, ChIP-seq

Level 1: binding at a predicted promoter (20):
hsa-mir-6724-4, hsa-mir-10396a, hsa-mir-663a, hsa-mir-6859-2, hsa-mir-12136, hsa-mir-1302-2, hsa-mir-3143, hsa-mir-3648-2, hsa-mir-3648-1, hsa-mir-6724-3, hsa-mir-10396b, hsa-mir-1302-10, hsa-mir-4292, hsa-mir-6724-2, hsa-mir-8078, hsa-mir-10401, hsa-mir-3680-2, hsa-mir-1302-3, hsa-mir-6529, hsa-mir-6724-1

Level 2: binding at a promoter supported by high-throughput data (15):
hsa-mir-3173, hsa-mir-6859-1, hsa-mir-6514, hsa-mir-647, hsa-mir-1302-11, hsa-mir-4485, hsa-mir-3179-1, hsa-mir-600, hsa-mir-1914, hsa-mir-1292, hsa-mir-4707, hsa-mir-324, hsa-mir-6859-3, hsa-mir-4512, hsa-mir-3179-4
